microRNA set: negative regulation of activin receptor signaling pathway
Species: Mus musculus
Database: miEAA, miRPathDB GO Biological process mature

microRNAs (2):
mmu-miR-133a-3p, mmu-miR-133b-3p
